Organism: Homo sapiens
Source: DrugCentral

Targets (5):
- CYP17A1 (cytochrome P450 family 17 subfamily A member 1): inhibitor; mechanism of action; pIC50 8.54; enzyme
- CYP11B1 (cytochrome P450 family 11 subfamily B member 1): pIC50 5.79; enzyme
- CYP3A4 (cytochrome P450 family 3 subfamily A member 4): pIC50 5.57; enzyme
- CYP11B2 (cytochrome P450 family 11 subfamily B member 2): pIC50 5.76; enzyme
- AR (androgen receptor): pEC50 4.77; nuclear hormone receptor

Compound: abiraterone acetate
